Ptosis (part 3 of 3)
Homo sapiens, Human Phenotype Ontology gene annotations

The upper eyelid margin is positioned 3 mm or more lower than usual and covers the superior portion of the iris (objective); or, the upper lid margin obscures at least part of the pupil (subjective).

Identifier: HP:0000508
Synonyms: Blepharoptosis; Drooping upper eyelid; Eyelid ptosis; Palpebral ptosis
Parent terms: is a Abnormal eye physiology
Child terms with annotated genes: Bilateral ptosis (75); Horner syndrome (9); Unilateral ptosis (15); Progressive ptosis (7); Congenital ptosis (5)

Genes with this phenotype in their diseases, continued:
- RBM8A: thrombocytopenia-absent radius syndrome (OMIM:274000, occasional)
- RBSN: Kariminejad neurodevelopmental syndrome (OMIM:620937, 3/3)
- REL (REL proto-oncogene, NF-kB subunit): 2p15p16.1 microdeletion syndrome (ORPHA:261349, very frequent)
- RERE: RERE-related neurodevelopmental syndrome (ORPHA:494344, occasional)
- REV3L: Moebius syndrome (ORPHA:570, very frequent)
- RFWD3: Fanconi anemia (ORPHA:84, occasional)
- RILPL1: oculopharyngodistal myopathy 4 (OMIM:619790, 10/10)
- RIT1 (Ras like without CAAX 1): Noonan syndrome 8 (OMIM:615355, 3/6); Noonan syndrome (ORPHA:648, very frequent)
- RNASEH1: progressive external ophthalmoplegia with mitochondrial DNA deletions, autosomal recessive 2 (OMIM:616479, 2/4)
- RNASEH2A: Aicardi-Goutières syndrome (ORPHA:51, occasional)
- RNASEH2B: Aicardi-Goutières syndrome (ORPHA:51, occasional)
- RNASEH2C: Aicardi-Goutières syndrome (ORPHA:51, occasional)
- RNU12: craniosynostosis-anal anomalies-porokeratosis syndrome (OMIM:603116)
- RNU2-2: developmental and epileptic encephalopathy 119 (OMIM:621304, 1/1)
- RNU5B-1: neurodevelopmental disorder with seizures and joint laxity (OMIM:621302, 1/1)
- RNU7-1: Aicardi-Goutières syndrome (ORPHA:51, occasional)
- ROBO1: pituitary hormone deficiency, combined or isolated, 8 (OMIM:620303, 1/5)
- ROR2 (ROR family WNT receptor 2): Autosomal recessive Robinow syndrome (ORPHA:1507, occasional); autosomal recessive Robinow syndrome (OMIM:268310, 3/22)
- RPGRIP1L: Joubert syndrome with renal defect (ORPHA:220497, occasional); Joubert syndrome with hepatic defect (ORPHA:1454, occasional); COACH Syndrome 3 (OMIM:619113, 1/2); 1 more
- RPL11: Diamond-Blackfan anemia (ORPHA:124, very rare)
- RPL15: Diamond-Blackfan anemia (ORPHA:124, very rare)
- RPL18: Diamond-Blackfan anemia (ORPHA:124, very rare)
- RPL26: Diamond-Blackfan anemia (ORPHA:124, very rare)
- RPL27: Diamond-Blackfan anemia (ORPHA:124, very rare)
- RPL31: Diamond-Blackfan anemia (ORPHA:124, very rare)
- RPL35: Diamond-Blackfan anemia (ORPHA:124, very rare)
- RPL35A: Diamond-Blackfan anemia (ORPHA:124, very rare)
- RPL5: Diamond-Blackfan anemia (ORPHA:124, very rare)
- RPL8 (ribosomal protein L8): Diamond-Blackfan anemia (ORPHA:124, very rare)
- RPL9: Diamond-Blackfan anemia (ORPHA:124, very rare)
- RPS10: Diamond-Blackfan anemia (ORPHA:124, very rare)
- RPS15A: Diamond-Blackfan anemia (ORPHA:124, very rare)
- RPS17: Diamond-Blackfan anemia (ORPHA:124, very rare)
- RPS19: Diamond-Blackfan anemia (ORPHA:124, very rare)
- RPS20: Diamond-Blackfan anemia (ORPHA:124, very rare)
- RPS24: Diamond-Blackfan anemia (ORPHA:124, very rare)
- RPS26 (ribosomal protein S26): Diamond-Blackfan anemia (ORPHA:124, very rare)
- RPS27: Diamond-Blackfan anemia (ORPHA:124, very rare)
- RPS28 (ribosomal protein S28): Diamond-Blackfan anemia (ORPHA:124, very rare)
- RPS29: Diamond-Blackfan anemia (ORPHA:124, very rare)
- RPS7: Diamond-Blackfan anemia (ORPHA:124, very rare)
- RRAS: Noonan syndrome (ORPHA:648, very frequent)
- RRAS2: Noonan syndrome (ORPHA:648, very frequent)
- RREB1: 22q11.2 deletion syndrome (ORPHA:567, frequent)
- RRM1: progressive external ophthalmoplegia with mitochondrial dna deletions, autosomal recessive 6 (OMIM:620647, 5/5); Autosomal recessive progressive external ophthalmoplegia (ORPHA:254886, occasional)
- RRM2B: progressive external ophthalmoplegia with mitochondrial DNA deletions, autosomal dominant 5 (OMIM:613077, 6/7); Autosomal dominant progressive external ophthalmoplegia (ORPHA:254892, very frequent); Mitochondrial neurogastrointestinal encephalomyopathy (ORPHA:298, frequent); 1 more
- RSPRY1: progressive spondyloepimetaphyseal dysplasia-short stature-short fourth metatarsals-intellectual disability syndrome (OMIM:616723)
- RYR1: congenital multicore myopathy with external ophthalmoplegia (OMIM:255320); Congenital multicore myopathy with external ophthalmoplegia (ORPHA:98905, occasional); King Denborough syndrome (OMIM:619542, 4/5); 2 more
- SALL4: Duane retraction syndrome (ORPHA:233, occasional); Acro-renal-ocular syndrome (ORPHA:959, occasional)
- SAMHD1: Aicardi-Goutières syndrome (ORPHA:51, occasional)
- SBF2: Charcot-Marie-Tooth disease type 4B2 (ORPHA:99956, occasional)
- SC5D: Lathosterolosis (ORPHA:46059, frequent); lathosterolosis (OMIM:607330, 1/1)
- SCN1A (sodium voltage-gated channel alpha subunit 1): Non-specific early-onset epileptic encephalopathy (ORPHA:442835, occasional)
- SCN3A: Non-specific early-onset epileptic encephalopathy (ORPHA:442835, occasional)
- SCN4A: congenital myasthenic syndrome 16 (OMIM:614198, 1/1); congenital myopathy 22A, classic (OMIM:620351, 2/2)
- SCN8A: Non-specific early-onset epileptic encephalopathy (ORPHA:442835, occasional)
- SCO1: mitochondrial complex IV deficiency, nuclear type 1 (OMIM:220110)
- SCO2 (synthesis of cytochrome C oxidase 2): Autosomal recessive axonal Charcot-Marie-Tooth disease due to copper metabolism defect (ORPHA:521411, frequent); cardioencephalomyopathy, fatal infantile, due to cytochrome c oxidase deficiency 1 (OMIM:604377, 3/4); mitochondrial complex IV deficiency, nuclear type 1 (OMIM:220110)
- SDHA: mitochondrial complex II deficiency, nuclear type 1 (OMIM:252011)
- SEC24C: 22q11.2 deletion syndrome (ORPHA:567, frequent)
- SECISBP2: Short stature-delayed bone age due to thyroid hormone metabolism deficiency (ORPHA:171706, occasional)
- SEL1L: neurodevelopmental disorder with hypotonia, poor growth, dysmorphic facies, and agammaglobulinemia (OMIM:621068, 3/4)
- SEMA3A: Kallmann syndrome (ORPHA:478, occasional)
- SEMA3E: CHARGE syndrome (ORPHA:138, frequent)
- SEPHS1: Ververi-Brady syndrome 2 (OMIM:621325, 2/5)
- SEPTIN9: amyotrophic neuralgia (OMIM:162100)
- SETBP1: intellectual developmental disorder, autosomal dominant 29 (OMIM:616078, 3/4)
- SETD5: Distal deletion 3p syndrome (ORPHA:1620, very frequent); intellectual disability-facial dysmorphism syndrome due to SETD5 haploinsufficiency (OMIM:615761, 1/7)
- SF3B2: craniofacial microsomia 1 (OMIM:164210, 2/8)
- SF3B4: Nager syndrome (ORPHA:245, frequent)
- SGPL1: nephrotic syndrome 14 (OMIM:617575)
- SHANK3: Phelan-McDermid syndrome (OMIM:606232, frequent)
- SHOC2: Noonan syndrome-like disorder with loose anagen hair 1 (OMIM:607721, 24/33)
- SIAH1: Buratti-Harel syndrome (OMIM:619314, 1/5)
- SIX2: SIX2-related frontonasal dysplasia (ORPHA:488437, very frequent)
- SKI: Shprintzen-Goldberg syndrome (ORPHA:2462, frequent); Shprintzen-Goldberg syndrome (OMIM:182212, 16/37)
- SLC12A6: agenesis of the corpus callosum with peripheral neuropathy (OMIM:218000, 1/3)
- SLC13A5: Non-specific early-onset epileptic encephalopathy (ORPHA:442835, occasional)
- SLC17A5: free sialic acid storage disease, infantile form (OMIM:269920)
- SLC18A2 (solute carrier family 18 member A2): brain dopamine-serotonin vesicular transport disease (OMIM:618049, 1/1); Brain dopamine-serotonin vesicular transport disease (ORPHA:352649, very frequent)
- SLC18A3 (solute carrier family 18 member A3): congenital myasthenic syndrome 21 (OMIM:617239, 2/2)
- SLC19A3: biotin-responsive basal ganglia disease (OMIM:607483, 1/2)
- SLC1A2: Non-specific early-onset epileptic encephalopathy (ORPHA:442835, occasional)
- SLC25A1: myasthenic syndrome, congenital, 23, presynaptic (OMIM:618197, 2/3)
- SLC25A4: Autosomal dominant progressive external ophthalmoplegia (ORPHA:254892, very frequent); progressive external ophthalmoplegia with mitochondrial DNA deletions, autosomal dominant 2 (OMIM:609283, 7/7)
- SLC30A9: psychomotor regression-oculomotor apraxia-movement disorder-nephropathy syndrome (OMIM:617595, 4/4)
- SLC38A3: Non-specific early-onset epileptic encephalopathy (ORPHA:442835, occasional)
- SLC3A1: Hypotonia-cystinuria syndrome (ORPHA:163690, very frequent)
- SLC52A3: Brown-Vialetto-van Laere syndrome 1 (OMIM:211530); progressive bulbar palsy (OMIM:211500)
- SLC5A7: congenital myasthenic syndrome 20 (OMIM:617143, 5/5)
- SLC6A8: creatine transporter deficiency (OMIM:300352); X-linked creatine transporter deficiency (ORPHA:52503, occasional)
- SLC6A9: atypical glycine encephalopathy (OMIM:617301)
- SLCO2A1: hypertrophic osteoarthropathy, primary, autosomal dominant (OMIM:167100, occasional); Pachydermoperiostosis (ORPHA:2796, frequent)
- SLX4: Fanconi anemia (ORPHA:84, occasional)
- SMAD4 (SMAD family member 4): Myhre syndrome (ORPHA:2588, frequent)
- SMARCA2: blepharophimosis-impaired intellectual development syndrome (OMIM:619293, 2/14)
- SMARCA4: Coffin-Siris syndrome (ORPHA:1465, frequent); intellectual disability, autosomal dominant 16 (OMIM:614609, 9/12)
- SMARCB1: Coffin-Siris syndrome (ORPHA:1465, frequent); intellectual disability, autosomal dominant 15 (OMIM:614608, 3/4)
- SMARCC2: Coffin-Siris syndrome 8 (OMIM:618362, 5/15); Coffin-Siris syndrome (ORPHA:1465, frequent)
- SMARCD1: Coffin-Siris syndrome (ORPHA:1465, frequent)
- SMARCE1: Coffin-Siris syndrome 5 (OMIM:616938); Coffin-Siris syndrome (ORPHA:1465, frequent)
- SMC1A: Cornelia de Lange syndrome 2 (OMIM:300590); Cornelia de Lange syndrome (ORPHA:199, frequent)
- SMC3: Cornelia de Lange syndrome (ORPHA:199, frequent); Cornelia de Lange syndrome 3 (OMIM:610759, 6/18)
- SMS: intellectual developmental disorder, X-linked, syndromic, Snyder-Robinson type (OMIM:309583, 2/2)
- SNAI2: Waardenburg syndrome type 2 (ORPHA:895, occasional)
- SNAP25: congenital myasthenic syndrome 18 (OMIM:616330, 1/1)
- SOS1: Noonan syndrome 4 (OMIM:610733, 16/16); Noonan syndrome (ORPHA:648, very frequent)
- SOS2: Noonan syndrome 9 (OMIM:616559); Noonan syndrome (ORPHA:648, very frequent)
- SOST: Sclerosteosis (ORPHA:3152, frequent)
- SOX10 (SRY-box transcription factor 10): Kallmann syndrome (ORPHA:478, occasional); Waardenburg syndrome type 2 (ORPHA:895, occasional)
- SOX11: intellectual developmental disorder with microcephaly and with or without ocular malformations or hypogonadotropic hypogonadism (OMIM:615866, 1/2); Coffin-Siris syndrome (ORPHA:1465, frequent)
- SOX4: Coffin-Siris syndrome (ORPHA:1465, frequent)
- SPECC1L: SPECC1L-related hypertelorism syndrome (ORPHA:1519, frequent)
- SPR: Dopa-responsive dystonia due to sepiapterin reductase deficiency (ORPHA:70594, frequent)
- SPRED1: Legius syndrome (OMIM:611431)
- SPRED2: Noonan syndrome (ORPHA:648, very frequent)
- SPRY4: Kallmann syndrome (ORPHA:478, occasional)
- SQSTM1: Frontotemporal dementia with motor neuron disease (ORPHA:275872, very rare)
- STAC3: Bailey-Bloch congenital myopathy (OMIM:255995, 2/2)
- STAMBP: microcephaly-capillary malformation syndrome (OMIM:614261)
- SUCLA2: Mitochondrial DNA depletion syndrome, encephalomyopathic form with methylmalonic aciduria (ORPHA:1933, very frequent); mitochondrial DNA depletion syndrome, encephalomyopathic form with methylmalonic aciduria (OMIM:612073, 1/2)
- SUCLG1: Fatal infantile lactic acidosis with methylmalonic aciduria (ORPHA:17, occasional)
- SUFU: Isolated Joubert syndrome (ORPHA:475, occasional)
- SURF1: mitochondrial complex IV deficiency, nuclear type 1 (OMIM:220110)
- SYNE1: Autosomal recessive ataxia, Beauce type (ORPHA:88644, occasional); autosomal recessive ataxia, Beauce type (OMIM:610743); Autosomal dominant Emery-Dreifuss muscular dystrophy (ORPHA:98853, occasional)
- SYNE2: Autosomal dominant Emery-Dreifuss muscular dystrophy (ORPHA:98853, occasional)
- SYNGAP1: Non-specific early-onset epileptic encephalopathy (ORPHA:442835, occasional)
- SYNJ1: Non-specific early-onset epileptic encephalopathy (ORPHA:442835, occasional)
- SZT2: developmental and epileptic encephalopathy, 18 (OMIM:615476); Non-specific early-onset epileptic encephalopathy (ORPHA:442835, occasional)
- TACO1: mitochondrial complex IV deficiency, nuclear type 1 (OMIM:220110)
- TACR3: Kallmann syndrome (ORPHA:478, occasional)
- TAF8: neurodevelopmental disorder with severe motor impairment, absent language, cerebral hypomyelination, and brain atrophy (OMIM:619972, 1/1)
- TAMM41: combined oxidative phosphorylation deficiency 56 (OMIM:620139, 3/3)
- TARDBP: Frontotemporal dementia with motor neuron disease (ORPHA:275872, very rare)
- TBC1D20: Warburg micro syndrome 4 (OMIM:615663, 2/7)
- TBC1D24: DOORS syndrome (OMIM:220500, 4/16)
- TBCB: neurodevelopmental disorder with behavioral abnormalities and childhood-onset spastic paraplegia (OMIM:621382, 1/1)
- TBCK: hypotonia, infantile, with psychomotor retardation and characteristic facies 3 (OMIM:616900, 1/5)
- TBK1: Frontotemporal dementia with motor neuron disease (ORPHA:275872, very rare)
- TBX1: 22q11.2 deletion syndrome (ORPHA:567, frequent); 22q11.2 duplication syndrome (ORPHA:1727, occasional)
- TCF12: TCF12-related craniosynostosis (OMIM:615314, 3/72)
- TCOF1: Treacher Collins syndrome 1 (OMIM:154500)
- TCTN1: Isolated Joubert syndrome (ORPHA:475, occasional)
- TCTN2: Isolated Joubert syndrome (ORPHA:475, occasional)
- TCTN3: Isolated Joubert syndrome (ORPHA:475, occasional)
- TEFM: combined oxidative phosphorylation deficiency 58 (OMIM:620451, 3/6)
- TENM3: microphthalmia, isolated, with coloboma 9 (OMIM:615145)
- TET3: Beck-Fahrner syndrome (OMIM:618798, 1/10)
- TFAP2A: Branchio-oculo-facial syndrome (ORPHA:1297, occasional); branchiooculofacial syndrome (OMIM:113620)
- TFAP2B: Char syndrome (OMIM:169100); Char syndrome (ORPHA:46627, very frequent)
- TFE3: intellectual developmental disorder, X-linked, syndromic, with pigmentary mosaicism and coarse facies (OMIM:301066, 1/2)
- TGFB2: Loeys-Dietz syndrome 4 (OMIM:614816, 2/15)
- TGFB3: Rienhoff syndrome (OMIM:615582, 1/1)
- TGFBR1: Loeys-Dietz syndrome 1 (OMIM:609192, 1/2)
- TGIF1: holoprosencephaly 4 (OMIM:142946)
- TH: TH-deficient dopa-responsive dystonia (OMIM:605407); Autosomal recessive dopa-responsive dystonia (ORPHA:101150, frequent)
- THAP11 (THAP domain containing 11): Spinocerebellar Ataxia 51 (OMIM:620947, 1/5)
- THUMPD1: neurodevelopmental disorder with speech delay and variable ocular anomalies (OMIM:619989)
- TIMMDC1: Isolated complex I deficiency (ORPHA:2609, very frequent)
- TK2: Autosomal recessive progressive external ophthalmoplegia (ORPHA:254886, occasional); autosomal recessive progressive external ophthalmoplegia with mitochondrial DNA deletions 3 (OMIM:617069, 2/2)
- TLK2: intellectual developmental disorder, autosomal dominant 57 (OMIM:618050, 2/2)
- TMCO1: craniofacial dysmorphism, skeletal anomalies, and impaired intellectual development 1 (OMIM:213980, occasional)
- TMEM107: orofaciodigital syndrome 16 (OMIM:617563)
- TMEM126B: Isolated complex I deficiency (ORPHA:2609, very frequent)
- TMEM138: Joubert syndrome with oculorenal defect (ORPHA:2318, frequent)
- TMEM216: Joubert syndrome with oculorenal defect (ORPHA:2318, frequent)
- TMEM218 (transmembrane protein 218): Isolated Joubert syndrome (ORPHA:475, occasional)
- TMEM231 (transmembrane protein 231): Joubert syndrome with oculorenal defect (ORPHA:2318, frequent)
- TMEM237: Joubert syndrome with renal defect (ORPHA:220497, occasional); Joubert syndrome with oculorenal defect (ORPHA:2318, frequent); Isolated Joubert syndrome (ORPHA:475, occasional); 1 more
- TMEM43: Autosomal dominant Emery-Dreifuss muscular dystrophy (ORPHA:98853, occasional)
- TMEM67: RHYNS Syndrome (OMIM:602152, 1/1); COACH syndrome 1 (OMIM:216360); Joubert syndrome with hepatic defect (ORPHA:1454, occasional); 2 more
- TMLHE: epsilon-trimethyllysine hydroxylase deficiency (OMIM:300872, 1/2)
- TNPO3: autosomal dominant limb-girdle muscular dystrophy type 1F (OMIM:608423, 5/32)
- TOGARAM1 (TOG array regulator of axonemal microtubules 1): Joubert syndrome 37 (OMIM:619185, 1/5); Isolated Joubert syndrome (ORPHA:475, occasional)
- TOP3A: Autosomal recessive progressive external ophthalmoplegia (ORPHA:254886, occasional); progressive external ophthalmoplegia with mitochondrial DNA deletions, autosomal recessive 5 (OMIM:618098, 1/1)
- TOR1A (torsin family 1 member A): arthrogryposis multiplex congenita 5 (OMIM:618947, 2/4)
- TP63: Rapp-Hodgkin syndrome (OMIM:129400)
- TPM2: arthrogryposis, distal, type 1A (OMIM:108120); Typical nemaline myopathy (ORPHA:171436, occasional); Childhood-onset nemaline myopathy (ORPHA:171439, very rare)
- TPM3: congenital myopathy 4A, autosomal dominant (OMIM:255310); Childhood-onset nemaline myopathy (ORPHA:171439, very rare)
- TRAF7: cardiac, facial, and digital anomalies with developmental delay (OMIM:618164, 23/49)
- TRAK1: Non-specific early-onset epileptic encephalopathy (ORPHA:442835, occasional)
- TREX1: Aicardi-Goutières syndrome (ORPHA:51, occasional)
- TRIM44: Isolated aniridia (ORPHA:250923, occasional)
- TRIO: intellectual developmental disorder, autosomal dominant 44, with microcephaly (OMIM:617061, 1/14)
- TRPM3: neurodevelopmental disorder with hypotonia, dysmorphic facies, and skeletal anomalies, with or without seizures (OMIM:620224, 2/7)
- TSPOAP1: Autosomal recessive dopa-responsive dystonia (ORPHA:101150, frequent)
- TSR2: Diamond-Blackfan anemia (ORPHA:124, very rare)
- TTN (titin): early-onset myopathy with fatal cardiomyopathy (OMIM:611705, 5/5)
- TTR: amyloidosis, hereditary systemic 1 (OMIM:105210, 1/4)
- TUBA1A (tubulin alpha 1a): Congenital fibrosis of extraocular muscles (ORPHA:45358, very frequent)
- TUBA4A: congenital myopathy 26 (OMIM:621225, 1/2)
- TUBB2B: Congenital fibrosis of extraocular muscles (ORPHA:45358, very frequent)
- TUBB3: fibrosis of extraocular muscles, congenital, 3A, with or without extraocular involvement (OMIM:600638); Congenital fibrosis of extraocular muscles (ORPHA:45358, very frequent)
- TUBB6 (tubulin beta 6 class V): facial palsy, congenital, with ptosis and velopharyngeal dysfunction (OMIM:617732, 11/14)
- TWIST1: Saethre-Chotzen syndrome (ORPHA:794, frequent); Saethre-Chotzen syndrome (OMIM:101400)
- TWNK: Autosomal dominant progressive external ophthalmoplegia (ORPHA:254892, very frequent); sensory ataxic neuropathy, dysarthria, and ophthalmoparesis (OMIM:607459, 6/7); Sensory ataxic neuropathy-dysarthria-ophthalmoparesis syndrome (ORPHA:70595, frequent); 1 more
- TYMP: mitochondrial DNA depletion syndrome 1 (OMIM:603041, 35/35); Mitochondrial neurogastrointestinal encephalomyopathy (ORPHA:298, frequent)
- TYR: Waardenburg syndrome type 2 (ORPHA:895, occasional)
- UBA1: infantile-onset X-linked spinal muscular atrophy (OMIM:301830)
- UBA5: Non-specific early-onset epileptic encephalopathy (ORPHA:442835, occasional)
- UBE2T: Fanconi anemia (ORPHA:84, occasional)
- UBE3B (ubiquitin protein ligase E3B): oculocerebrofacial syndrome, Kaufman type (OMIM:244450, 3/4)
- UBR7: Li-Campeau syndrome (OMIM:619189, 5/7)
- UFD1: 22q11.2 deletion syndrome (ORPHA:567, frequent)
- UFSP2 (UFM1 specific peptidase 2): Non-specific early-onset epileptic encephalopathy (ORPHA:442835, occasional)
- UGDH: developmental and epileptic encephalopathy, 84 (OMIM:618792)
- UNC13A: neurodevelopmental disorder with hypotonia, epilepsy, and absent speech (OMIM:621455, 1/2)
- UNC80: hypotonia, infantile, with psychomotor retardation and characteristic facies 2 (OMIM:616801)
- VAMP1: spastic ataxia 1 (OMIM:108600); Autosomal dominant spastic ataxia type 1 (ORPHA:251282, occasional)
- VARS2: combined oxidative phosphorylation defect type 20 (OMIM:615917, 1/1)
- VCP: Frontotemporal dementia with motor neuron disease (ORPHA:275872, very rare)
- VMA22: CCDC115-CDG (OMIM:616828, occasional)
- WDR11 (WD repeat domain 11): Kallmann syndrome (ORPHA:478, occasional)
- WDR73: Galloway-Mowat syndrome 1 (OMIM:251300)
- WDR83OS: neurodevelopmental disorder with variable familial hypercholanemia (OMIM:621016, 4/13)
- WFS1: Wolfram syndrome 1 (OMIM:222300)
- WHCR: Wolf-Hirschhorn syndrome (OMIM:194190, frequent)
- WNK3: Prieto syndrome (OMIM:309610)
- WNT5A: Autosomal dominant Robinow syndrome (ORPHA:3107, occasional)
- WT1: aniridia 1 (OMIM:106210, 6/10); WAGR syndrome (ORPHA:893, frequent)
- XPO1: 2p15p16.1 microdeletion syndrome (ORPHA:261349, very frequent)
- XRCC2: Fanconi anemia (ORPHA:84, occasional)
- YAP1 (Yes1 associated transcriptional regulator): Uveal coloboma-cleft lip and palate-intellectual disability (ORPHA:1473, occasional)
- YARS2: myopathy, lactic acidosis, and sideroblastic anemia 2 (OMIM:613561)
- YWHAG: Non-specific early-onset epileptic encephalopathy (ORPHA:442835, occasional)
- YWHAZ: Popov-Chang syndrome (OMIM:618428, 2/2)
- YY1: Gabriele-de Vries syndrome (ORPHA:506358, occasional); Gabriele de Vries syndrome (OMIM:617557, 1/7)
- ZBTB20: Primrose syndrome (OMIM:259050, 10/14)
- ZC4H2: Wieacker-Wolff syndrome (ORPHA:3454, occasional); Wieacker-Wolff syndrome, female-restricted (OMIM:301041); Wieacker-Wolff syndrome (OMIM:314580)
- ZEB2: Mowat-Wilson syndrome (OMIM:235730); Mowat-Wilson syndrome due to a ZEB2 point mutation (ORPHA:261552, occasional); Mowat-Wilson syndrome due to monosomy 2q22 (ORPHA:261537, occasional)
- ZIC1: structural brain anomalies with impaired intellectual development and craniosynostosis (OMIM:618736, 3/9); craniosynostosis 6 (OMIM:616602, 3/9)
- ZMIZ1: neurodevelopmental disorder with dysmorphic facies and distal skeletal anomalies (OMIM:618659)
- ZMYND11: intellectual developmental disorder, autosomal dominant 30, with speech delay and behavioral abnormalities (OMIM:616083, 2/7)
- ZNF423 (zinc finger protein 423): Joubert syndrome with oculorenal defect (ORPHA:2318, frequent)
- ZNF462: Weiss-Kruszka Syndrome (ORPHA:502430, very frequent); Weiss-Kruszka syndrome (OMIM:618619, 20/24)
- ZNF699: DEGCAGS syndrome (OMIM:619488, 1/13)
- ZRSR2 (zinc finger CCCH-type, RNA binding motif and serine/arginine rich 2): orofaciodigital syndrome 21 (OMIM:301132, 2/6)
- ZSWIM6: acromelic frontonasal dysostosis (OMIM:603671, 5/8); Acromelic frontonasal dysplasia (ORPHA:1827, occasional)

Genes in whose patients this phenotype was looked for and not seen (6):
- DOT1L : Nil-Deshwar neurodevelopmental syndrome (OMIM:621265, 0/8)
- ARID2 : Coffin-Siris syndrome 6 (OMIM:617808, 0/2)
- HMGCS1 (3-hydroxy-3-methylglutaryl-CoA synthase 1): congenital myopathy 28 (OMIM:621433, 0/5)
- WSB2 : Luo-Agrawal neurodevelopmental syndrome (OMIM:621552, 0/3)
- ALG2 : congenital myasthenic syndrome 14 (OMIM:616228, 0/5)
- NHEJ1 : Cernunnos-XLF deficiency (OMIM:611291, 0/4)

Further genes annotated to more specific terms (47):
- ABCC8 (ATP binding cassette subfamily C member 8)
- ACBD5 (acyl-CoA binding domain containing 5)
- AEBP1 (AE binding protein 1)
- ALK (ALK receptor tyrosine kinase)
- ANAPC7 (anaphase promoting complex subunit 7)
- ATP6V1B2 (ATPase H+ transporting V1 subunit B2)
- BRCC3 (BRCA1/BRCA2-containing complex subunit 3)
- CAPN15 (calpain 15)
- CERT1 (ceramide transporter 1)
- CLCN3 (Cl-/H+ antiporter 3)
- COL2A1 (collagen type II alpha 1 chain)
- DDX59 (DEAD-box helicase 59)
- DOT1L (DOT1 like histone lysine methyltransferase)
- GCK (glucokinase)
- GNB2 (G protein subunit beta 2)
- GSN (gelsolin)
- HACE1 (HECT domain and ankyrin repeat containing E3 ubiquitin protein ligase 1)
- HOXB1 (homeobox B1)
- IDUA (alpha-L-iduronidase)
- INS (insulin)
- ISCU (iron-sulfur cluster assembly enzyme)
- KCNH1 (potassium voltage-gated channel subfamily H member 1)
- KCNJ11 (potassium inwardly rectifying channel subfamily J member 11)
- KIF1B (kinesin family member 1B)
- LIN28B (lin-28 RNA binding posttranscriptional regulator B)
- LMO1 (LIM domain only 1)
- LRRC7 (leucine rich repeat containing 7)
- MED12L (mediator complex subunit 12L)
- MID2 (midline 2)
- MYCN (MYCN proto-oncogene, bHLH transcription factor)
- NHEJ1 (non-homologous end joining factor 1)
- NOVA2 (NOVA alternative splicing regulator 2)
- PAH (phenylalanine hydroxylase)
- PDX1 (pancreatic and duodenal homeobox 1)
- PDZD8 (PDZ domain containing 8)
- PHOX2B (paired like homeobox 2B)
- PIGA (phosphatidylinositol glycan anchor biosynthesis class A)
- POLRMT (RNA polymerase mitochondrial)
- PPP2R5C (protein phosphatase 2 regulatory subunit B'gamma)
- PTBP1 (polypyrimidine tract binding protein 1)
- PUF60 (poly(U) binding splicing factor 60)
- STAT3 (signal transducer and activator of transcription 3)
- TM2D3 (TM2 domain containing 3)
- TYMS (thymidylate synthetase)
- WDR35 (WD repeat domain 35)
- WSB2 (WD repeat and SOCS box containing 2)
- ZNF407 (zinc finger protein 407)
